# glomerulosclerosis

Organism: Homo sapiens
Source: Harmonizome dataset DISEASES Text-mining Gene-Disease Association Evidence Scores
Set type: disease
Association: gene-disease associations from automated text-mining of biomedical literature
Measurement: association by text-mining

A glomerulonephritis that is characterized by hardening of the glomerulus in the kidney. (Human Disease Ontology, DOID_0050851)

Genes (209):
NPHS2, ACTN4, NPHS1, SYNPO, TRPC6, CD2AP, INF2, APOL1, MYH9, ALB, WT1, PTPRO, MPV17, MYO1E, SMPDL3B, CD79A, ACE, COL4A4, GNS, PTPRU, SMARCAL1, SPG7, COL4A3, PLCE1, FMN1,
PIGN, CABIN1, IGHA1, PLEKHH2, KIRREL1, TGFB1, ACTL7B, FBXL20, UMOD, MIR192, SNRPB2, LAMA1, EDA, FRAT1, IGSF5, ACTL7A, LRP2, ALG13, ADAM19, PDSS2, LYZ, KIRREL2, AMOTL1, PAX2, SPATA21,
PLXNA1, ACE2, CD68, CASR, SNF8, NPNT, ARHGAP24, SDK1, CUBN, SHROOM3, AFF2, HAT1, LCN2, PODXL, SLC5A3, NXF5, EZR, IQGAP1, APOL2, FN1, TINAG, CDSN, COL4A5, CTNNAL1, THY1,
PGM1, DCAF7, NRP2, EYA1, PDGFD, LCA10, MN1, CLCN5, IRX2-DT, CLDN1, PPOX, CLDN7, WTIP, LY75, BAIAP2, KLF15, YWHAE, SALL2, PLAUR, ITGA3, MAL, CD80, SIX5, CTSB, ILK,
CCN2, TPSG1, CD4, CD151, NCK1, LPL, EFNB1, PLAU, SPP1, PPAN-P2RY11, P2RY11, C3, COL8A1, UBC, KRT8, FGA, AGT, PGC, LMX1B, ENPEP, RPS27A, ELMO1, CSNK2B, RAB23, BHLHE22,
SEBOX, CDKN1C, RARA, SIX1, ACTN1, CNOT2, TMPRSS13, VLDLR, COQ2, ECT2, ROBO4, JAG1, UBB, DDIT3, TBX1, ANXA7, PCNA, NES, NOTCH1, AMELY, TF, TNF, CFHR5, RAP1GAP, NTRK1,
REN, CR1, B2M, MME, PON1, DNAI1, AMELX, SCARB2, SEMA3A, XPR1, HAVCR1, CDKN1B, CDC42, TAGLN, PIAS1, DPEP1, PARK7, TRPM6, ANK3, AGTR1, NOTCH2, CKM, CD44, NOTCH2NLA, GAPDH,
DAG1, COL8A2, NGDN, ZYX, MAPK1, TIMP1, CYP7A1, NPHP4, SMAD3, THEM5, TIMP2, PDXP, HSP90B1, CSRP3, STOM, DNM2, RNASEH2A, NRP1, NDUFA5, COX4I1, HLA-DRB1, FSCN1, C1S, PIAS3, OPTN,
DPAGT1, SDC2, SMAD6, PLCH2, ICAM1, ADAM17, IL10, TINF2, SMAD7
